Experiment (factor, cell type, genome): CEBPD K562 HG19
Species: Homo sapiens
Database: ChEA3, ENCODE ChIP-seq library
Content: genes bound by the factor in one ENCODE ChIP-seq experiment

Putative targets (638):
H4C8, COX20, COTL1, GPR85, TMEM183A, ACTG1, H3C12, ACTR3, OR51B5, MTF2, RAD23A, MIR1207, KMT2A, COA5, TAF1D, FIBP, ALG3, PRPF38A, BTG1, FAM124B, RCC1, TNFRSF19, MDP1, AQP8, AKAP8,
PCID2, RDH11, NDUFS7, GSTA4, BLTP3A, ZBTB7A, CPSF6, HAUS4, TMEM222, TNFRSF1A, ZNF202, SMARCA2, SCN9A, HNRNPU, SOCS2, RBM39, SMARCAD1, GP6, RNU11, SPINK4, WSB2, CTNNB1, SNHG5, POLR2A, RAD23B,
KLF1, LRIF1, IL6R, SLC45A4, CCNL1, UGP2, MIR3175, MIR3190, SUGP2, DDRGK1, TRIM25, TGS1, TSFM, MARCKSL1, HMGN2, TSEN15, RPS23, SUPT4H1, IRF2BP1, EIF2S3, FBXO31, OGT, NIF3L1, SCARNA2, LIAS,
H1-4, MIR4707, CCRL2, UTP25, ADH5, IRF2, ATP2C1, MAP1LC3B, SFPQ, RCSD1, H3-3B, ZNF367, RPL23, EEF1A1, MUS81, ZNF526, TUBB4B, UBAP1, MYL6, DDX59, HSD17B11, OLMALINC, RNF149, HSPA1L, MTO1,
IFRD2, JUNB, JADE1, IER5, TGFB1, NDUFS4, MID1IP1, HCFC1R1, H3C10, RPL10, H3P6, RPL36, SYNRG, LIPT1, ZNF669, SRSF3, SPRED2, MAD2L1BP, CD68, STRN3, TMEM129, SLC7A11, ABCB10, ALG13, UBASH3A,
ATL2, TPT1, STEAP3, CDCA7, CAPZA1, RPL36A, PUSL1, WTAP, SPHK2, RPS3A, IARS1, ZNF616, TMED5, GEMIN8, ZNHIT2, UBE2F, CHMP2A, FAM117A, ABCD3, SPRY4, HNRNPAB, H2BC17, ARL15, DDX6, CTSH,
DPY19L4, TRIM6-TRIM34, IL18RAP, HNRNPF, DHPS, KLF6, TUBB2A, UBE2Q1, PRIM1, PSMB4, PIKFYVE, NABP1, TMX4, RMDN1, MIR3193, TBC1D13, PPP1CC, TRIB3, ZNF770, GART, USP22, H2BC7, BLOC1S6, SLC20A2, RPL13AP5,
ATP2A2, TPK1, ACTN1, HERPUD2, UBR4, SHARPIN, SNORD60, SEPTIN2, EIF3J, TGOLN2, MIDN, GRIPAP1, LATS1, GDF2, UBA5, ANP32B, MRPS30, H3C4, MIR663A, PKD1L2, BMS1, GNG5, ABCF2, VPS28, MIR1205,
DUSP1, G3BP2, TATDN1, GABPB2, SEC62, H1-5, HSPA5, IFT122, PMS2P1, RPL9, JPX, DNMT3B, TXNIP, CCNC, ASCC3, BTBD1, LIMS1, FBL, DMTF1, SLC2A3, CSTF3, OSR2, ITM2A, SLC71A1, TOB2P1,
GLB1, ZNF595, PPP3R1, NCAPH2, SLX9, NDUFB9, PTPN4, SLC39A3, ISG20, H2AC7, HNRNPH1, ZNF706, NISCH, NSL1, BCL2L2, ANLN, TRNAU1AP, CHMP1B, KRCC1, H2AC20, BRAF, GADD45B, CCNG1, H2BC21, RPPH1,
TMSB4X, FSCN1, FTL, FNBP4, MMP19, EMG1, NOL11, USP45, NDUFAF1, INHA, LYL1, EFCAB14, ZNF718, ZC3H6, WARS1, SPTA1, EIF3A, GLG1, DCUN1D5, HDAC5, CETN3, PDLIM7, PCBP1-AS1, H2BC13, H4C3,
ARNT, RPL13, AQP10, PHB2, VIRMA, H1-10, CASS4, CUL2, THOC6, USP3, SLC35B2, EIF4A1, CFL1, EEF2, RPS27, HIBADH, MYO18B, ASH2L, NSUN6, KLHL12, YJU2, OGDH, SLC30A6, ID1, WNK4,
CNOT7, MTMR9, LARP4, SLC38A2, MS4A3, HLTF, ZNF276, TBC1D14, ZNF253, UQCRH, EIF4A2, PGAP2, CAT, SRSF7, KEL, GRWD1, TIMM13, ETFA, UBE2F-SCLY, JUN, ERI1, SCLT1, CLPB, DDIT4, S100PBP,
SPMIP8, TACC3, PCNT, DNAJC9, SLTM, UBB, ABLIM2, ZNF787, GARS1, KNL1, FAM8A1, RPLP0, LARS2, SGIP1, PARP2, TFR2, CCDC18, COQ5, CA1, MTRF1L, CSTF1, HPD, TUBA1C, XRN1, RPL13A,
SYNCRIP, NBR2, ABCF3, TDRG1, PIGG, H2AC8, CKS2, PURG, SRSF1, UBAC2, COIL, NCOA7, PRDX4, FEM1B, NUP35, CCDC138, KMT2C, AZIN1, CPOX, H2AC17, DDIT3, LYRM1, DRAM1, H2AC25, ABT1,
SNHG15, FTH1, CDC42SE1, SNX3, PARN, RPL26, STX18-AS1, ESCO1, H2AC19, MRPL39, WIZ, HEPH, HDAC11, BUD13, AIDA, BFAR, APOBEC3C, MIR4766, MAP4, GIN1, RNU4ATAC, CDKN2AIP, MTFR2, CUL3, NUP98,
ZMPSTE24, H2AC13, EEF1AKMT1, MIR648, MIR4706, SRP72, GMCL1, SLC1A5, DNAJC27-AS1, PPOX, SPI1, SRSF2, CUL4A, TUT1, SFT2D2, RDX, CDK6, DCP1A, RPS26, EPB42, CTCF, PHIP, AARS1, TOR1AIP2, RAD51C,
TARS1, SUMF2, AMDHD2, PITHD1, LRRC41, BLCAP, MED28, C1RL, TMEM131L, DNAJB2, AFF4, PSMG1, AURKA, PILRB, MRPS15, ANKRD40, PABIR3, ELOF1, INTS5, GULP1, KIF21A, PABPC4, DDAH2, BCL2L13, EID1,
NFX1, RPS20, APIP, ZNF398, MIR4515, PFN1, S100Z, NUFIP2, ATG4D, KDM3A, CALM1, RILP, RBM7, BST2, PSMD9, H4C1, RCOR1, SMAD6, GOT1, TATDN3, TTC32, AMD1, ETFDH, ORC1, MATCAP2,
TCN1, GGNBP2, LIN37, TOMM34, OAZ1, EIF1B-AS1, H2BC8, RPS6, CENPH, DNAJC27, TMEM183BP, ZNF414, MBD4, POU2F3, ARMC6, HOXB9, TLE2, CASP10, MRPL1, PNN, WDR25, PSMB1, ZNF425, TFRC, PCGF5,
CRLF3, TXN2, H2BC12, H2AC21, H3-3A, ARRDC3, BEST1, HMBS, SFXN5, RPL36A-HNRNPH2, EIF1B, GTPBP10, MIR3191, SACK1A, E2F2, PRR13, DKC1, SLC25A51, ZNF221, H2AC6, NFIL3, CD69, RSL24D1, DCUN1D3, RPL27A,
TMEM9, ELOVL6, RBM4, ATF4, RC3H2, SNHG3, TMEM14B, VPS45, CBFA2T3, RGL2, ABHD5, UIMC1, OIP5, GADD45A, ZNF254, PRSS16, CAST, GGA1, BCL2L2-PABPN1, TMEM68, ABCC5, PRKAB1, FBXO22, H2BC5, CHD2,
DTWD1, NFE2L2, CYP3A5, LZTFL1, ZFP36, BAMBI, PEX16, LTBR, H1-10-AS1, ICAM4, JUND, RTL8C, TRIB1, INTS6, FOS, DDX5, RPL18, SIL1, MYLIP, WDR1, SREK1, MRPS31, MAP1LC3B2, SLC9B1, RHAG,
AKR1C1, UBAC2-AS1, ECE2, RNF138, SREBF2, ATXN2L, LDLR, EGFL7, MIR4690, RNU12, OSBPL3, H2AZ1, CALM2, DCAF10, ARF4, ETF1, MYC, PDS5A, PCBP2, TUBB6, H4C9, CD164, DBI, PDCD7, CLGN,
SRSF5, WDTC1, CDC7, CCND2, ABCB8, VPS37A, PRP4K, SNRPG, RHOBTB3, ART4, MCL1, SAMSN1, MLLT11, BAG2, NEMF, HMGB1, H1-3, RPL24, UNC50, EIF4G2, ACTB, EIF2S2, CXCL2, STX18, HNRNPA2B1,
ABCB6, BRCA1, PRKAG1, H2BC26, RAD17, ZNF641, SCFD1, HEMGN, NUSAP1, CISD1, H2AC14, ASF1A, TOB2
